Organism: Mus musculus
Source: Gene Ontology annotations
Aspect: biological process
Further genes annotated only to more specific terms: 446
Evidence codes: IBA biological aspect of ancestor; IC inferred by curator; IDA direct assay; IEA electronic annotation; IGI genetic interaction; IMP mutant phenotype; IPI physical interaction; ISO sequence orthology; ISS sequence or structural similarity; NAS non-traceable author statement; TAS traceable author statement

Genes annotated directly (92):
- Adam2 (a disintegrin and metallopeptidase domain 2): acts upstream of or within, IGI with UniProtKB:Q13797 PMID:21060781 | involved in, IBA
- Alcam: involved in, ISS; IBA
- Ambn (ameloblastin): involved in, IMP PMID:16674693; IBA
- Amelx (amelogenin, X-linked): involved in, IMP PMID:16674693
- Amigo1: acts upstream of or within, ISO PMID:12629050
- Amigo2: acts upstream of or within, ISO PMID:12629050
- Amigo3: acts upstream of or within, ISO PMID:12629050
- Anxa2 (annexin A2): acts upstream of or within, IMP PMID:24357721 | involved in, IBA
- Astl (astacin like metalloendopeptidase): involved in, IMP PMID:22206759
- B4galt1 (UDP-Gal:betaGlcNAc beta 1,4- galactosyltransferase, polypeptide 1): acts upstream of or within, IGI with Selp (occurs in spleen) PMID:12714507
- Bcam: acts upstream of or within, IDA PMID:10630290 | involved in, IBA; IEA; ISO
- Cadm1: acts upstream of or within, IDA PMID:12202822
- Ccn1 (cellular communication network factor 1): acts upstream of or within, IDA PMID:12826661 | involved in, IBA; ISO
- Cd164 (CD164 antigen): acts upstream of or within, ISO PMID:10491205
- Cd44 (CD44 antigen): involved in, IEA; IBA; ISO | acts upstream of or within, IDA PMID:1469058
- Cdh2 (cadherin 2): acts upstream of or within, IDA PMID:12738802; IDA PMID:14657280 | involved in, IEA
- Cdh23 (cadherin related 23 (otocadherin)): acts upstream of or within, TAS PMID:11138009 | involved in, IEA
- Cercam: acts upstream of or within, ISO
- Cfdp1 (craniofacial development protein 1): acts upstream of or within, IDA PMID:12153613
- Cldn11 (claudin 11): acts upstream of or within, IMP PMID:10612400 | involved in, IBA
- Clmp (CXADR-like membrane protein): acts upstream of or within, IMP (occurs in adipocyte) PMID:26956488
- Cntnap2 (contactin associated protein-like 2): involved in, TAS PMID:18987363
- Col5a1 (collagen, type V, alpha 1): involved in, IBA; IEA; ISO
- Col7a1 (collagen, type VII, alpha 1): involved in, NAS PMID:29853175
- Ctnnd1 (catenin delta 1): acts upstream of or within, IMP PMID:14657280
- Cwh43: acts upstream of or within, IMP PMID:34380733
- Cx3cr1 (C-X3-C motif chemokine receptor 1): involved in, IPI with UniProtKB:P78423 (happens during circulatory system process) PMID:10187784; IEA; ISO
- Cyp1b1 (cytochrome P450, family 1, subfamily b, polypeptide 1): involved in, IMP PMID:23979599
- Dpt (dermatopontin): acts upstream of or within, IDA PMID:28844660 | involved in, IBA
- Dsg3 (desmoglein 3): acts upstream of or within, TAS PMID:10949543 | involved in, IEA
- Emp2 (epithelial membrane protein 2): involved in, ISS; IBA; IEA; ISO
- Ext1 (exostosin glycosyltransferase 1): acts upstream of or within, IMP PMID:19850926
- F11r (F11 receptor): acts upstream of or within, IDA (occurs in trophectoderm) PMID:15494378 | involved in, IEA
- Farp2 (FERM, RhoGEF and pleckstrin domain protein 2): involved in, IMP PMID:20702777
- Fer (FER tyrosine kinase): acts upstream of or within, IMP PMID:12192036 | involved in, IBA
- Fermt2 (fermitin family member 2): acts upstream of or within, ISO
- Fn1 (fibronectin 1): acts upstream of or within, IDA PMID:12021259; IDA (occurs in limb) PMID:9441684
- Gp1ba (glycoprotein 1b, alpha polypeptide): acts upstream of or within, ISO PMID:9410473
- Gp1bb (glycoprotein Ib, beta polypeptide): acts upstream of or within, ISS PMID:9259114
- Gpnmb (glycoprotein (transmembrane) nmb): acts upstream of or within, IDA PMID:11114299 | involved in, IBA
- Hes1 (hes family bHLH transcription factor 1): acts upstream of or within, IGI with Hes5 (occurs in neural tube) PMID:15496443
- Hes5 (hes family bHLH transcription factor 5): acts upstream of or within, IGI with Hes1 (occurs in neural tube) PMID:15496443
- Icam1: acts upstream of or within, IDA PMID:10528208; IDA PMID:15249579 | involved in, IEA; ISO
- Itga1 (integrin alpha 1): acts upstream of or within, IMP PMID:10528208 | involved in, IEA
- Itga4 (integrin alpha 4): acts upstream of or within, IMP PMID:12021259 | involved in, IEA
- Itga7 (integrin alpha 7): acts upstream of or within, IMP PMID:9004048 | involved in, IEA; ISO
- Itga9 (integrin alpha 9): acts upstream of or within, ISO | involved in, IEA
- Itgam (integrin alpha M): acts upstream of or within, IMP PMID:10528208; IGI with Jam3 PMID:19342649; IGI with Itgb2 PMID:19342649 | involved in, IEA
- Itgb2 (integrin beta 2): acts upstream of or within, IMP PMID:10528208; IGI with Jam3 PMID:19342649; IGI with Itgam PMID:19342649 | involved in, ISO
- Itgb4 (integrin beta 4): acts upstream of or within, IMP PMID:8707838
- Izumo1 (izumo sperm-egg fusion 1): involved in, IC PMID:15759005
- Izumo1r (IZUMO1 receptor, JUNO): involved in, IMP PMID:24739963; IDA PMID:27416963
- Jak2 (Janus kinase 2): acts upstream of or within, ISO | involved in, IEA; ISO
- Jam3: acts upstream of or within, IGI with Jam2 PMID:16093349; IGI with Itgam PMID:16093349; IGI with Itgb2 PMID:16093349; IMP PMID:16093349; 3 more | involved in, IEA
- Jup (junction plakoglobin): acts upstream of or within, IDA PMID:12847106 | involved in, IEA
- Lama5 (laminin, alpha 5): acts upstream of or within, ISO | involved in, IEA; ISO
- Lrp12 (low density lipoprotein-related protein 12): acts upstream of or within, IMP PMID:37330909
- Mag (myelin-associated glycoprotein): involved in, ISS; IBA; ISO; IEA
- Mcam: acts upstream of or within, ISO PMID:11255016 | involved in, IBA
- Mmrn2 (multimerin 2): involved in, NAS PMID:22020326
- Mpdz: acts upstream of or within, IDA PMID:11689568
- Myh9 (myosin, heavy polypeptide 9, non-muscle): acts upstream of or within, IMP PMID:16407977
- Nectin3: acts upstream of or within, IDA PMID:10744716 | involved in, IEA
- Ninj1 (ninjurin 1): involved in, IMP PMID:24347169; IDA PMID:24917672; IEA; IBA; 1 more
- Nphs1 (nephrosis 1, nephrin): acts upstream of or within, IGI with Kirrel1 PMID:21306299; IGI with Kirrel2 PMID:21306299
- Parva (parvin, alpha): acts upstream of or within, IDA PMID:11134073 | involved in, IEA
- Pbxip1: acts upstream of or within, IMP (occurs in chondrocyte) PMID:30659184
- Pcdh10 (protocadherin 10): acts upstream of or within, IDA PMID:9920663 | involved in, IEA; IBA
- Pcdha3 (protocadherin alpha 3): acts upstream of or within, TAS PMID:11230163 | involved in, IEA
- Pdpn (podoplanin): acts upstream of or within, ISO | involved in, IBA
- Pecam1: acts upstream of or within, IDA PMID:20724702 | involved in, IEA
- Plcb1 (phospholipase C, beta 1): involved in, IC PMID:15849202
- Plpp3 (phospholipid phosphatase 3): acts upstream of or within, IDA PMID:16099422
- Pmp22 (peripheral myelin protein 22): acts upstream of or within, IMP PMID:25429154
- Postn (periostin, osteoblast specific factor): involved in, IDA PMID:10404027; IEA; ISO
- Prkx (protein kinase, X-linked): involved in, IMP PMID:21684272; IBA; IEA
- Pxdn (peroxidasin): involved in, IMP PMID:24895407
- Rac1 (Rac family small GTPase 1): acts upstream of or within, IDA PMID:14657280
- Rgmb (repulsive guidance molecule family member B): acts upstream of or within, IDA PMID:14985445
- Rhoa (ras homolog family member A): acts upstream of or within, IMP PMID:14657280
- Rhob (ras homolog family member B): involved in, IDA PMID:11564874
- Siglece (sialic acid binding Ig-like lectin E): acts upstream of or within, IDA PMID:11171044 | involved in, IBA
- Specc1l (sperm antigen with calponin homology and coiled-coil domains 1-like): acts upstream of or within, ISO PMID:21703590
- Spg7 (SPG7, paraplegin matrix AAA peptidase subunit): acts upstream of or within, TAS PMID:8611648
- Spon2 (spondin 2, extracellular matrix protein): involved in, IBA; ISO; IEA
- Spp1 (secreted phosphoprotein 1): involved in, IEA; IBA; ISO
- Src (src proto-oncogene, non-receptor tyrosine kinase): involved in, IBA; IEA
- Sulf1 (sulfatase 1): involved in, ISS
- Tgfbi (transforming growth factor, beta induced): acts upstream of or within, IDA PMID:12963107
- Tnfrsf12a (tumor necrosis factor receptor superfamily, member 12a): acts upstream of or within, IDA PMID:10551889
- Vcam1: acts upstream of or within, IDA PMID:12021259 | involved in, IEA; ISO
- Vcl (vinculin): acts upstream of or within, IDA PMID:12473693 | involved in, IEA; IBA

Genes annotated directly: involved in, IBA (21):
- Cd33 (CD33 molecule)
- Ccn6 (cellular communication network factor 6)
- Cldn3 (claudin 3)
- Adam32 (a disintegrin and metallopeptidase domain 32)
- Adam18 (a disintegrin and metallopeptidase domain 18)
- Ccn4 (cellular communication network factor 4)
- Siglecf (sialic acid binding Ig-like lectin F)
- Anxa9 (annexin A9)
- Cldn6 (claudin 6)
- Cldn9 (claudin 9)
- Spon1 (spondin 1, (f-spondin) extracellular matrix protein)
- Ccn3 (cellular communication network factor 3)
- Siglecg (sialic acid binding Ig-like lectin G)
- Cdhr3 (cadherin-related family member 3)
- Adam5 (a disintegrin and metallopeptidase domain 5)
- Fes (Fes proto-oncogene, tyrosine kinase)
- Ccn5 (cellular communication network factor 5)
- Ccn2 (cellular communication network factor 2)
- Pard3b
- Adam3 (ADAM metallopeptidase domain 3)
- Pard3

Genes annotated directly: involved in, IEA (151):
Cdh19, Dchs2, Parvg, Cdh6, Pcdhga11, Pcdhga8, Ctnna2, Susd5, Cdh10, Cdh13, Cdh5, Cd4, Pcdhb1, Ctnna1, Ncam2, Cdh7, Tcam1, Mmrn1, Itgax, Pcdhb17, Pcdha1, Pcdha6, Pcdha11, Pcdhga6, Pcdha5,
Dsc3, Pcdhga1, Tln2, Thbs4, Cd24a, Stab1, Icam5, Vinac1, Lef1, Svep1, Hapln2, Itga8, Pcdhgc4, Pcdhb5, Itga2, Stab2, Lyve1, Nectin4, Pcdhb16, Ctnna3, Thbs2, Itgae, Cdh24, Icam4, Pcdhgb6,
Ncam1, Pcdhb4, Pcdh12, Cdh1, Celsr1, Thbs3, Pcdhgb1, Sorbs3, Cdh20, Cdh8, Pcdhgb2, Cdh3, Dsg1b, Itgal, Cd2, Cirop, Pcdhga12, Cdh18, Pcdhga5, Selp, Lmln, Cdh17, Bcan, Nlgn4l, Thy1,
Pcdhgc5, Pcdhga2, Sele, Pcdhb7, Fat3, Cd209d, Icam2, Celsr3, Adgrl3, Fat2, Hapln3, Pcdhb22, Cdh12, Dchs1, Pcdha8, Itgb3, Ctnnal1, Cdh26, Ncan, Itga11, Itga6, Pcdhb15, Cdh16, Itga2b, Sell,
Comp, Pcdhgb7, Itgad, Rpsa, Cdh4, Pcdha2, Dsg4, Pcdhb13, Celsr2, Fat1, Fat4, Kitl, Pcdhb21, Cdh15, Itga10, Pcdhb3, Pcdhac2, Cdh22, Pcdhb12, Vcan, Cd209b, Thbs1, Cd34, Pcdh1, Cdh9,
Pcdhgb5, Tln1, Mxra8, Pcdhb20, Pcdhga7, Pcdhb2, Dsg1c, Tnfaip6, Pcdhgb4, Parvb, Pcdhga10, Pcdhac1, Cdh11, Pcdhb19, Hapln1, Pcdhga9, Hapln4, Acan, Dsg1a, Pcdha12, Pcdhgc3, Dsc2, Pcdh8, Pcdh7, Pcdhga3,
Dsc1

Genes annotated directly: involved in, ISS; IEA; ISO (11):
- Adgrg1
- Aggf1 (angiogenic factor with G patch and FHA domains 1)
- Aoc3 (amine oxidase, copper containing 3)
- Azgp1 (alpha-2-glycoprotein 1, zinc)
- Cd9 (CD9 antigen)
- Col16a1 (collagen, type XVI, alpha 1)
- Efnb2 (ephrin B2)
- Ephb4 (Eph receptor B4)
- Fermt1 (fermitin family member 1)
- Grhl2 (grainyhead like transcription factor 2)
- Tor1a (torsin family 1, member A (torsin A))

Genes annotated directly: involved in, ISO (14):
- Ptk2b (PTK2 protein tyrosine kinase 2 beta)
- Ceacam2
- Lypd10 (Ly6/PLAUR domain containing 10)
- Emb (embigin)
- Itgb2l (integrin beta 2-like)
- Ceacam1
- Myh10 (myosin, heavy polypeptide 10, non-muscle)
- Sdc3 (syndecan 3)
- Cdon
- Tinag (tubulointerstitial nephritis antigen)
- Ptprk (protein tyrosine phosphatase receptor type K)
- Lypd11 (Ly6/PLAUR domain containing 11)
- Cd177 (CD177 antigen)
- Adam9 (ADAM metallopeptidase domain 9)

Genes annotated directly: involved in, IEA; ISO (11):
Ache, Adam17, Cx3cl1, Dsg2, Frem2, Itga3, Itga5, Itgb1, Madcam1, Maea, Tm9sf4

Genes annotated directly: involved in, IEA; IBA (24):
Ninj2, Pcdhga4, Cdhr2, Pcdh18, Pcdh11x, Pcdh19, Pcdh15, Cdhr1, Pcdhb6, Pcdha10, Pcdhb18, Pcdha9, Cdhr17, Pcdh17, Pcdhb8, Pcdh20, Cdhr4, Pcdhb14, Pcdhb9, Pcdha7, Pcdhb11, Pcdhb10, Pcdh9, Pcdha4

Genes annotated directly: involved in, ISS; ISO (5):
Capn15, Flg2, Igfbp7, Lamc1, Vwf

Genes annotated directly: involved in, IEA; ISS; ISO (4):
Cdhr5, Itgav, Ctnnb1, Ibsp

Complexes and other annotated entities (2):
- Multimerin-2 complex: involved in, NAS PMID:22020326
- Collagen type VII trimer: involved in, NAS PMID:29853175

GO term: cell adhesion
The attachment of a cell, either to another cell or to an underlying substrate such as the extracellular matrix, via cell adhesion molecules.
Identifier: GO:0007155
Parent terms: is a cellular process
Child terms with annotated genes: cell-substrate adhesion (192); cell adhesion mediated by integrin (42); cell adhesion involved in heart morphogenesis (6); cell-cell adhesion (555); cell adhesion involved in sprouting angiogenesis (1)
